PMC4162962-12864 2014 6433 MOESM8 ESM.xls-Down-regulated-Unnamed 1
Homo sapiens, Enrichr library Rummagene signatures

Study: PMC4162962
Set type: gene sets mined from supplementary tables of open-access papers
Resource: https://rummagene.com/

Labelled down (21):
- ATP5PB (ATP synthase peripheral stalk-membrane subunit b)
- BCL2L10 (BCL2 like 10)
- CCNC (cyclin C)
- CDV3 (CDV3 homolog)
- EFNA1 (ephrin A1)
- GALNT11 (polypeptide N-acetylgalactosaminyltransferase 11)
- GPN1 (GPN-loop GTPase 1)
- HTATIP2 (HIV-1 Tat interactive protein 2)
- KCTD12 (potassium channel tetramerization domain containing 12)
- MAP7D2 (MAP7 domain containing 2)
- NOCT (nocturnin)
- OAZ1 (ornithine decarboxylase antizyme 1)
- OXSR1 (oxidative stress responsive kinase 1)
- PAN2 (poly(A) specific ribonuclease subunit PAN2)
- PLAGL1 (PLAG1 like zinc finger 1)
- PRP4K (pre-mRNA processing factor kinase PRP4K)
- SHISA2 (shisa family member 2)
- SYNE1 (spectrin repeat containing nuclear envelope protein 1)
- TMEM167B (transmembrane protein 167B)
- TSEN34 (tRNA splicing endonuclease subunit 34)
- UHRF2 (ubiquitin like with PHD and ring finger domains 2)
